regulation of neuroblast proliferation
Macaca mulatta, Gene Ontology annotations

Any process that modulates the frequency, rate or extent of neuroblast proliferation.

Identifier: GO:1902692
Parent terms: is a regulation of neural precursor cell proliferation
Regulates: regulates neuroblast proliferation
Child terms with annotated genes: positive regulation of neuroblast proliferation (7); negative regulation of neuroblast proliferation (1)
Aspect: biological process
Evidence codes: IBA biological aspect of ancestor; IEA electronic annotation

Genes annotated directly (3):
- LRRK2 (leucine rich repeat kinase 2): involved in, IEA
- SIX3 (SIX homeobox 3): involved in, IEA
- TAFA1 (TAFA chemokine like family member 1): involved in, IBA; IEA

Further genes annotated to more specific terms (8):
- PTN (pleiotrophin)
- KDM1A (lysine demethylase 1A)
- CTNNB1 (catenin beta 1)
- DCT (dopachrome tautomerase)
- FZD3 (frizzled class receptor 3)
- SMARCD3 (SWI/SNF related, matrix associated, actin dependent regulator of chromatin, subfamily d, member 3)
- DISC1 (DISC1 scaffold protein)
- ZNF335 (zinc finger protein 335)
